Transcription factor: NR1D1 (nuclear receptor subfamily 1 group D member 1)
Species: Homo sapiens
Database: ChEA3, Enrichr query co-occurrence library
Content: the 300 genes that most often appear with the factor in gene lists submitted for enrichment analysis

Co-occurring genes (298):
BHLHE40, GC, EGR1, PGAP3, DUSP12, FOS, CDKN1A, NR4A1, NR1D2, ATF3, JUN, DDIT4, JUNB, HOOK2, TINAGL1, GADD45B, PXDN, DLEC1, TEF, GDF15, ZFP36, NCOA3, KLF9, SGK1, FOSB,
VEGFA, SERPINE1, NDRG1, TXNIP, KLF4, DUSP6, LRIG1, BCL6, GADD45A, IER3, ERRFI1, PTP4A3, MYC, SOCS3, CCN2, THBS1, PPP1R15A, BHLHE41, HMOX1, BTG2, GADD45G, DDR2, CEBPB, NFIL3, CCN1,
FOSL2, PER3, CSRNP1, CSTB, COL1A1, MRTFA, CXCL10, MAFF, GATD3, PER2, NR4A2, NFKBIA, ID3, HSPB1, AURKB, KLF10, KLF6, ID2, MT2A, PRNP, IRS2, PHLDA1, ZFP36L1, EPHX1, DDIT3,
PLPPR3, ITM2C, PDK4, EGR2, LGALS3, TIMP3, EPAS1, ZBTB16, APOE, KDM6B, BMAL1, IGFBP3, C3, USP2, FASN, PIM3, TSC22D3, RHOB, HBEGF, C1D, ANGPTL4, TNFAIP3, RGS2, ID1, FBXO32,
CCND1, SLC2A1, MLF2, THRA, SDC4, GSN, CXXC1, CLU, RGS16, HOOK1, PKN1, CTDSP2, ADM, COLEC11, DUSP5, AHNAK, TNS1, PLPP3, DHRS3, SERPINB8, LTBP4, PDPK1, LPL, PLK2, IGFBP5,
LONP1, VSIG2, CITED2, UBC, BCL3, H1-2, IER2, GEM, FN1, EMP1, RORA, PFKFB3, KLF2, SQSTM1, IGFBP4, LGALS1, FKBP5, INSIG1, MGLL, TRIB1, ETS2, HECA, PCDHB16, CEBPD, HERPUD1,
VIM, TGM2, JUND, RARA, TGFBI, SERPINE2, ARID5B, SREBF1, PLEC, FADS1, LCN2, NUPR1, FANCA, PTGS2, IRF7, IFITM3, LPIN1, TSC22D1, LDLR, FOXO3, LMNA, SLC7A5, NOCT, PLK3, NR4A3,
CD44, EPHA2, HHAT, TFRC, IRF1, S100A6, FOSL1, SOX9, CACNA1A, G0S2, SULF2, GLUL, FMO4, DNPEP, GPNMB, ABCA1, CD74, ARRDC3, SMAD7, RUNX1, PLTP, GSTM1, CNTN1, TNFAIP2, CCL2,
CRY2, TRIB3, CELSR1, CKB, TOB1, PMEPA1, CA2, GPX3, SPARC, ADAMTS1, NPPC, ZFP36L2, ANK1, CD9, EGR3, IFIT3, PIK3R1, PPARGC1A, ICAM1, RRM2, DPYSL2, SMAD3, JUP, FTH1, CHAC1,
PPP1R3C, FABP5P1, NRP1, CXCL2, TNFRSF12A, NAPSA, EGLN3, IGFBP6, TGIF1, SOX4, DUSP4, HSPA8, CAMK2N1, CCND2, ATP1B1, SMIM29, NPAS2, NAV2, S100A4, NR2F6, TUBA4A, PXMP2, PRKCSH, ADGRG1, SYNE1,
TIMP1, FLNB, SOAT2, CIRBP, COL3A1, SLC25A21, PLIN2, PDE4B, SOCS2, LGALS3BP, MMP14, POLR2D, NCOR2, CHEK2, SLC6A6, BTG1, UPP1, NR3C1, ALDH1A1, PAEP, CSF1, MRPS12, SLC38A1, AKAP12, FSCN1,
CRYAB, NFIX, GAS6, ANXA1, IGFBP2, MGP, OSGIN1, NFIC, SYNPO, ZFHX3, ANXA2, S100A9, ACTB, TNC, POLR1G, MFGE8, SORL1, NDRG2, ADRB2, SORBS1, MAFB, CSRP1, IER5
